# TET2 (tet methylcytosine dioxygenase 2) (part 5 of 5)

Organism: Homo sapiens
Source: GTRD 20.06
Method: at least one ChIP-seq meta-cluster of the factor in the promoter, -1000 to +100 bp from the transcription start site

Bound genes, continued:
SGO1, SGO2, SGPL1, SGPP1, SGSM1, SGSM3, SGTA, SGTB, SH2B1, SH2B2, SH2B3, SH2D3A, SH2D3C, SH2D6, SH2D7, SH3BGR, SH3BGRL2, SH3BGRL3, SH3BP1, SH3BP2, SH3BP4, SH3BP5, SH3BP5L, SH3D19, SH3GL1,
SH3GL3, SH3GLB1, SH3GLB2, SH3RF2, SH3YL1, SHANK2, SHARPIN, SHC1, SHC4, SHCBP1, SHCBP1L, SHF, SHFL, SHISA2, SHISA4, SHISA5, SHKBP1, SHLD3, SHMT1, SHMT2, SHOC2, SHOX2, SHPK, SHPRH, SHQ1,
SHTN1, SIAE, SIAH1, SIAH2, SIDT2, SIK2, SIK3, SIKE1, SIL1, SIM2, SIN3A, SIN3B, SINHCAF, SIPA1L1, SIPA1L3, SIRAL1, SIRAL2, SIRPA, SIRT2, SIRT3, SIRT4, SIRT5, SIRT6, SIRT7, SIVA1,
SIX1, SIX2, SIX4, SIX5, SKA1, SKA2, SKA3, SKAP2, SKI, SKIC2, SKIC3, SKIC8, SKIDA1, SKIL, SKP1, SKP2, SLAIN2, SLBP, SLC10A3, SLC11A2, SLC12A2, SLC12A2-DT, SLC12A5, SLC12A5-AS1, SLC12A6,
SLC12A9, SLC12A9-AS1, SLC15A4, SLC16A1, SLC16A12, SLC16A13, SLC16A2, SLC16A3, SLC16A6, SLC17A5, SLC17A7, SLC19A1, SLC19A2, SLC1A1, SLC1A4, SLC1A5, SLC20A1, SLC20A2, SLC22A11, SLC22A23, SLC22A31, SLC22A5, SLC24A1, SLC24A3, SLC25A1,
SLC25A10, SLC25A11, SLC25A12, SLC25A13, SLC25A15, SLC25A16, SLC25A17, SLC25A19, SLC25A21, SLC25A23, SLC25A24, SLC25A25, SLC25A26, SLC25A28, SLC25A29, SLC25A3, SLC25A30, SLC25A32, SLC25A33, SLC25A35, SLC25A36, SLC25A37, SLC25A38, SLC25A39, SLC25A4,
SLC25A40, SLC25A42, SLC25A44, SLC25A5, SLC25A5-AS1, SLC25A51, SLC25A6, SLC26A2, SLC26A6, SLC27A1, SLC27A2, SLC27A3, SLC27A4, SLC27A5, SLC28A2-AS1, SLC29A1, SLC29A2, SLC29A3, SLC29A4, SLC2A1, SLC2A1-DT, SLC2A10, SLC2A11, SLC2A13, SLC2A4,
SLC2A4RG, SLC2A6, SLC2A8, SLC30A1, SLC30A4, SLC30A5, SLC30A6, SLC30A6-DT, SLC30A7, SLC31A1, SLC31A2, SLC33A1, SLC33A2, SLC35A1, SLC35A2, SLC35A3, SLC35A4, SLC35A5, SLC35B1, SLC35B2, SLC35B3, SLC35B4, SLC35C1, SLC35D1, SLC35D2,
SLC35D4, SLC35E1, SLC35E3, SLC35F2, SLC35F5, SLC35F6, SLC35G1, SLC35H1, SLC36A1, SLC37A1, SLC37A3, SLC37A4, SLC38A10, SLC38A12, SLC38A2, SLC38A2-AS1, SLC38A4-AS1, SLC38A6, SLC38A7, SLC38A9, SLC39A1, SLC39A10, SLC39A11, SLC39A13, SLC39A13-AS1,
SLC39A14, SLC39A3, SLC39A6, SLC39A7, SLC39A8, SLC39A9, SLC3A2, SLC41A1, SLC41A2, SLC41A3, SLC41A3-AS1, SLC43A1, SLC43A2, SLC44A1, SLC44A2, SLC45A3, SLC45A4, SLC46A2, SLC46A3, SLC48A1, SLC49A4, SLC4A1AP, SLC4A2, SLC4A5, SLC4A7,
SLC4A8, SLC4A8-AS1, SLC50A1, SLC51A, SLC52A2, SLC5A2, SLC5A3, SLC5A4-AS1, SLC5A6, SLC60A1, SLC60A2, SLC60A2-DT, SLC61A1, SLC66A1, SLC66A2, SLC66A3, SLC67A2, SLC68A1, SLC6A12, SLC6A6, SLC6A8, SLC71A1, SLC71A2, SLC75A1, SLC7A1,
SLC7A5, SLC7A5P1, SLC7A6, SLC7A6OS, SLC7A7, SLC7A8, SLC8A3, SLC9A1, SLC9A2, SLC9A3-OT1, SLC9A5, SLC9A6, SLC9A7, SLC9A8, SLC9B1, SLC9D1, SLCO2B1, SLCO4A1, SLCO4C1, SLEAR, SLF1, SLF2, SLFN5, SLITRK6, SLK,
SLMAP, SLTM, SLU7, SLURP1, SLX4, SLX4IP, SLX9, SMAD1, SMAD2, SMAD3, SMAD4, SMAD5, SMAD6, SMAGP, SMAP1, SMAP2, SMARCA2, SMARCA4, SMARCA5, SMARCAD1, SMARCAD1-DT, SMARCAL1, SMARCB1, SMARCC1, SMARCC2,
SMARCD1, SMARCD2, SMARCD3, SMARCE1, SMBD1P, SMC1A, SMC1B, SMC2, SMC3, SMC4, SMC5, SMC6, SMCHD1, SMCR8, SMDT1, SMG1, SMG1P1, SMG1P3, SMG1P5, SMG5, SMG6, SMG7, SMG7-AS1, SMG8, SMG9,
SMIM10L2B, SMIM12, SMIM13, SMIM14, SMIM14-DT, SMIM19, SMIM2-AS1, SMIM26, SMIM29, SMIM5, SMIM7, SMKR1, SMNDC1, SMPD1, SMPD2, SMPD3, SMPD4, SMPD4BP, SMPDL3A, SMTN, SMURF2, SMYD3, SMYD4, SMYD5, SNAI1,
SNAI3, SNAI3-AS1, SNAP23, SNAP25-AS1, SNAP29, SNAP47, SNAPC1, SNAPC2, SNAPC3, SNAPC4, SNAPC5, SNAPIN, SNCAIP-AS3, SND1, SNED1, SNF8, SNHG1, SNHG10, SNHG11, SNHG12, SNHG15, SNHG16, SNHG17, SNHG19, SNHG20,
SNHG21, SNHG25, SNHG28, SNHG29, SNHG3, SNHG31, SNHG32, SNHG4, SNHG5, SNHG7, SNHG8, SNIP1, SNN, SNORA13, SNORA16A, SNORA17A, SNORA17B, SNORA24, SNORA24B, SNORA26, SNORA50C, SNORA57, SNORA78, SNORD101, SNORD104,
SNORD118, SNORD12C, SNORD13, SNORD15A, SNORD19, SNORD25, SNORD26, SNORD27, SNORD42B, SNORD43, SNORD45C, SNORD46, SNORD48, SNORD54, SNORD55, SNORD58B, SNORD59A, SNORD60, SNORD84, SNORD95, SNRK, SNRNP200, SNRNP25, SNRNP27, SNRNP35,
SNRNP40, SNRNP48, SNRNP70, SNRPA, SNRPA1, SNRPA1-DT, SNRPB, SNRPB2, SNRPC, SNRPD1, SNRPD2, SNRPD3, SNRPE, SNRPF, SNRPF-DT, SNRPG, SNTA1, SNTB2, SNU13, SNUPN, SNW1, SNX1, SNX10, SNX11, SNX12,
SNX13, SNX14, SNX15, SNX16, SNX17, SNX18, SNX19, SNX2, SNX21, SNX24, SNX25, SNX27, SNX29, SNX3, SNX30, SNX30-DT, SNX33, SNX4, SNX5, SNX6, SNX8, SNX9, SOCS2, SOCS3, SOCS3-DT,
SOCS4, SOCS5, SOCS7, SOD1, SOD2, SON, SORBS1, SORBS3, SORD, SORT1, SOS1, SOS2, SOWAHC, SOX12, SOX2-OT, SOX6, SOX9-AS1, SP1, SP2, SP3, SP4, SP6, SP7, SPA17, SPACA5,
SPACA6, SPACA9, SPAG1, SPAG16, SPAG4, SPAG5, SPAG7, SPAG8, SPAG9, SPAST, SPATA1, SPATA12, SPATA17, SPATA2, SPATA20, SPATA24, SPATA2L, SPATA33, SPATA4, SPATA7, SPATC1L, SPATS1, SPATS2, SPC24, SPC25,
SPCS1, SPCS2, SPCS3, SPDL1, SPECC1, SPECC1L, SPECC1L-ADORA2A, SPEF1, SPEF2, SPEN, SPESP1, SPG11, SPG21, SPHK1, SPHK2, SPICE1, SPIN1, SPINK2, SPINT1, SPINT1-AS1, SPINT2, SPIRE2, SPMAP1, SPNS1, SPNS2,
SPOP, SPOPL, SPOUT1, SPPL2A, SPPL2B, SPPL3, SPR, SPRED2, SPRED3, SPRING1, SPRTN, SPRY2, SPRY4, SPRYD3, SPRYD4, SPRYD7, SPSB1, SPSB3, SPTAN1, SPTB, SPTBN4, SPTLC1, SPTLC2, SPTSSA, SPTSSB,
SPTY2D1, SQLE, SQLE-DT, SQOR, SQSTM1, SRA1, SRBD1, SRC, SRCAP, SRCAP-AS1, SRCIN1, SRD5A1, SRD5A3, SRD5A3-AS1, SREBF1, SREBF2, SREK1, SRF, SRFBP1, SRGAP1, SRGAP2, SRGAP2C, SRGAP3, SRI, SRM,
SRP14, SRP14-DT, SRP19, SRP54, SRP68, SRP72, SRP9, SRPK1, SRPK2, SRPRA, SRPRB, SRR, SRRD, SRRM1, SRRM2, SRRM2-AS1, SRRM3, SRRM5, SRRT, SRSF1, SRSF10, SRSF11, SRSF2, SRSF3, SRSF4,
SRSF5, SRSF6, SRSF7, SRSF9, SRXN1, SS18, SS18L1, SS18L2, SSB, SSBP1, SSBP2, SSBP3, SSBP3P5, SSBP4, SSC4D, SSH1, SSH2, SSH3, SSNA1, SSR1, SSR2, SSR3, SSR4, SSR4P1, SSRP1,
SSTR1, SSTR5-AS1, SSU72, SSU72-AS1, SSX2IP, ST13, ST14, ST20, ST20-MTHFS, ST3GAL1, ST3GAL2, ST3GAL3, ST3GAL4, ST3GAL6, ST6GALNAC2, ST6GALNAC4, ST6GALNAC4P1, ST6GALNAC6, ST7L, STAG1, STAG1-DT, STAG2, STAG3, STAG3L3, STAG3L4,
STAG3L5P, STAM, STAM-DT, STAM2, STAMBP, STAP2, STARD10, STARD3, STARD3NL, STARD4, STARD5, STARD6, STARD7, STAT1, STAT2, STAT3, STAT5B, STAU1, STAU2, STC2, STEEP1, STIL, STIM1, STIM1-AS1, STIM2,
STIM2-AS1, STIMATE, STIMATE-MUSTN1, STIP1, STK10, STK11, STK11IP, STK16, STK17A, STK17B, STK25, STK26, STK3, STK32C, STK35, STK38, STK38L, STK4, STK4-DT, STK40, STKLD1, STMN1, STMN3, STMP1, STN1,
STOML1, STOML2, STON2, STOX1, STPG1, STPG2, STRA6, STRADA, STRAP, STRBP, STRIP1, STRIP2, STRN, STRN3, STRN4, STT3A, STT3A-AS1, STUB1, STUB1-DT, STX10, STX11, STX12, STX16, STX16-NPEPL1, STX17,
STX18, STX18-AS1, STX19, STX1A, STX1B, STX2, STX3, STX4, STX5, STX5-DT, STX6, STX7, STX8, STXBP2, STXBP3, STXBP4, STXBP5, STXBP5-AS1, STYX, STYXL1, SUCLA2, SUCLA2-AS1, SUCLG1, SUCO, SUDS3,
SUFU, SUGCT, SUGP1, SUGP2, SUGT1, SUGT1-DT, SUGT1P3, SULF2, SULT1A1, SULT2B1, SULT6B1, SUMF2, SUMO2, SUMO3, SUN1, SUN2, SUPT16H, SUPT20H, SUPT3H, SUPT4H1, SUPT5H, SUPT7L, SUPV3L1, SURF1, SURF2,
SURF4, SURF6, SUSD3, SUSD6, SUV39H1, SUV39H2, SUZ12, SVBP, SVIL, SVIP, SVOP, SWI5, SWSAP1, SWT1, SYAP1, SYBU, SYCE1L, SYCE2, SYCE3, SYCP2, SYDE2, SYF2, SYK, SYMPK, SYN1,
SYNC, SYNCRIP, SYNDIG1L, SYNE2, SYNE3-AS1, SYNE4, SYNGR2, SYNGR3, SYNGR4, SYNJ2, SYNJ2BP, SYNJ2BP-COX16, SYNM, SYNRG, SYP, SYPL1, SYS1, SYS1-DBNDD2, SYT12, SYT17, SYT5, SYT7, SYT8, SYTL1, SYTL2,
SYTL3, SYTL5, SYVN1, SZRD1, SZT2, TAB1, TAB2, TAB3, TAC1, TACC2, TACC3, TACO1, TACR1, TACR1-AS1, TADA1, TADA2B, TADA3, TAF1, TAF10, TAF11, TAF12, TAF13, TAF15, TAF1A, TAF1A-AS1,
TAF1B, TAF1C, TAF1D, TAF2, TAF3, TAF4, TAF4B, TAF5, TAF5L, TAF6, TAF6L, TAF7, TAF8, TAF9, TAFA2, TAFAZZIN, TAGAP-AS1, TANC1, TANC2, TANGO2, TANGO6, TANK, TAOK1, TAOK2, TAOK3,
TAP1, TAP2, TAPBP, TARBP2, TARDBP, TARS1, TARS2, TARS3, TAS1R1, TASOR2, TASP1, TAT-AS1, TATDN1, TATDN2, TAX1BP1, TAX1BP1-AS1, TAX1BP3, TBC1D10A, TBC1D10B, TBC1D12, TBC1D13, TBC1D14, TBC1D16, TBC1D17, TBC1D19,
TBC1D2, TBC1D20, TBC1D22A, TBC1D22B, TBC1D24, TBC1D25, TBC1D2B, TBC1D30, TBC1D31, TBC1D32, TBC1D3P1, TBC1D3P1-DHX40P1, TBC1D4, TBC1D5, TBC1D8, TBC1D8-AS1, TBC1D8B, TBC1D9, TBC1D9B, TBCA, TBCB, TBCC, TBCCD1, TBCD, TBCK,
TBK1, TBL1X, TBL1XR1, TBL2, TBL3, TBP, TBPL1, TBX1, TBX3, TBX6, TC2N, TCAF1, TCAIM, TCEA1, TCEA2, TCEA3, TCEANC, TCEANC2, TCERG1, TCF12, TCF19, TCF25, TCF3, TCF7, TCF7L1,
TCFL5, TCHHL1, TCHP, TCIRG1, TCP1, TCTA, TCTN1, TCTN2, TCTN3, TDG, TDP1, TDP2, TDRD10, TDRD5, TDRD7, TDRKH, TDRKH-AS1, TEAD1, TEAD2, TEAD3, TEAD4, TECPR1, TECPR2, TEDC1, TEDC2,
TEF, TEFM, TELO2, Telomerase-vert, TEN1, TEN1-CDK3, TENT2, TENT4A, TENT4B, TENT5A, TENT5B, TENT5C, TENT5C-DT, TEP1, TEPSIN, TERC, TERF1, TERF2, TES, TESK2, TESMIN, TET3, TEX10, TEX14, TEX2,
TEX22, TEX26-AS2, TEX261, TEX264, TEX30, TEX38, TEX9, TFAM, TFAP2A, TFAP2C, TFAP4, TFB1M, TFB2M, TFDP1, TFDP2, TFE3, TFEB, TFF1, TFF3, TFG, TFIP11, TFIP11-DT, TFPT, TFR2, TFRC,
TGDS, TGFA, TGFB1, TGFBI, TGFBR2, TGFBR3, TGFBR3L, TGFBRAP1, TGIF2, TGM1, TGOLN2, TH, THADA, THAP1, THAP10, THAP11, THAP12, THAP2, THAP5, THAP6, THAP7, THAP7-AS1, THAP8, THAP9, THAP9-AS1,
THBD, THBS3, THBS3-AS1, THEM4, THEM6, THG1L, THNSL1, THOC1, THOC2, THOC3, THOC5, THOC7, THOP1, THRA, THRAP3, THSD4, THTPA, THUMPD1, THUMPD2, THUMPD3, THUMPD3-AS1, THYN1, TIA1, TIAL1, TIAM1,
TIAM1-AS1, TICRR, TIFA, TIGAR, TIGD1, TIGD2, TIGD3, TIGD4, TIGD5, TIGD6, TIGD7, TIMCC, TIMELESS, TIMM10, TIMM17A, TIMM17B, TIMM21, TIMM22, TIMM23, TIMM29, TIMM44, TIMM50, TIMM8A, TIMM8B, TIMM9,
TIMMDC1, TIMP3, TIPARP, TIPE1, TIPE2, TIPE3, TIPIN, TIPRL, TJAP1, TJP1, TJP3, TK1, TK2, TKFC, TKT, TLCD1, TLCD3B, TLDC2, TLE1, TLE1-DT, TLE3, TLE4, TLE5, TLE6, TLK1,
TLK2, TLL2, TLN1, TLN2, TLR5, TM2D2, TM2D3, TM4SF19-AS1, TM4SF4, TM7SF2, TM9SF2, TM9SF4, TMA16, TMA7, TMBIM4, TMBIM6, TMC1, TMC4, TMC5, TMC7, TMC8, TMCC1, TMCC1-DT, TMCC2, TMCO2,
TMCO6, TMED1, TMED10, TMED2, TMED3, TMED4, TMED5, TMED7, TMED7-TICAM2, TMED8, TMED9, TMEM101, TMEM102, TMEM105, TMEM106A, TMEM106B, TMEM106C, TMEM107, TMEM109-DT, TMEM11, TMEM11-DT, TMEM115, TMEM116, TMEM119, TMEM120A,
TMEM120B, TMEM121, TMEM121B, TMEM123, TMEM123-DT, TMEM125, TMEM126A, TMEM126B, TMEM127, TMEM128, TMEM129, TMEM131, TMEM131L, TMEM132A, TMEM132B, TMEM134, TMEM135, TMEM138, TMEM141, TMEM143, TMEM144, TMEM145, TMEM147, TMEM147-AS1, TMEM14A,
TMEM14B, TMEM14B-DT, TMEM14C, TMEM150A, TMEM160, TMEM161A, TMEM161B, TMEM161B-DT, TMEM164, TMEM165, TMEM167A, TMEM167B, TMEM17, TMEM170A, TMEM170B, TMEM171, TMEM175, TMEM177, TMEM178A, TMEM179B, TMEM18, TMEM18-DT, TMEM181, TMEM182, TMEM183A,
TMEM184A, TMEM184B, TMEM184C, TMEM185B, TMEM186, TMEM191A, TMEM191B, TMEM198, TMEM198B, TMEM201, TMEM205, TMEM208, TMEM209, TMEM214, TMEM217, TMEM218, TMEM219, TMEM222, TMEM223, TMEM229B, TMEM230, TMEM231, TMEM232, TMEM234, TMEM237,
TMEM242, TMEM245, TMEM248, TMEM25, TMEM250, TMEM254, TMEM256, TMEM258, TMEM259, TMEM260, TMEM263, TMEM263-DT, TMEM267, TMEM30A-DT, TMEM37, TMEM38A, TMEM38B, TMEM39A, TMEM39B, TMEM40, TMEM41A, TMEM41B, TMEM42, TMEM43, TMEM44,
TMEM45A, TMEM50B, TMEM52, TMEM53, TMEM54, TMEM59, TMEM59L, TMEM60, TMEM62, TMEM63A, TMEM63B, TMEM63C, TMEM64, TMEM65, TMEM67, TMEM69, TMEM70, TMEM72-AS1, TMEM79, TMEM82, TMEM86A, TMEM87B, TMEM9, TMEM91, TMEM94,
TMEM97, TMEM9B, TMF1, TMOD1, TMOD2, TMOD3, TMPO, TMPO-AS1, TMPOP2, TMPPE, TMPRSS12, TMPRSS13, TMPRSS4, TMSB10, TMSB15A, TMSB4X, TMT1A, TMT1B, TMTC2, TMTC3, TMTC4, TMUB1, TMUB2, TMX1, TMX3,
TMX4, TNFAIP1, TNFAIP2, TNFAIP8, TNFRSF10B, TNFRSF10C, TNFRSF11A, TNFRSF12A, TNFRSF1A, TNFSF9, TNIK, TNIP1, TNIP2, TNK2, TNKS, TNKS2, TNKS2-DT, TNNC2, TNNI1, TNNT1, TNNT2, TNPO1, TNPO2, TNPO3, TNRC18,
TNRC6A, TNRC6B, TNRC6C, TNS1, TNS2, TNS2-AS1, TNS3, TOB1, TOB1-AS1, TOB2, TOGARAM1, TOLLIP, TOLLIP-DT, TOM1L1, TOM1L2, TOMM20, TOMM20L, TOMM22, TOMM34, TOMM40, TOMM40L, TOMM5, TOMM6, TOMM7, TOMM70,
TONSL, TOP1, TOP1MT, TOP2A, TOP2B, TOP3A, TOP3B, TOP6BL, TOPORS, TOR1A, TOR1AIP1, TOR1AIP2, TOR1B, TOR2A, TOR3A, TOX-DT, TOX2, TOX4, TP53, TP53BP1, TP53BP2, TP53I3, TP53INP1, TP53INP2, TP53RK,
TP53TG1, TP53TG5, TPBG, TPCN1, TPCN2, TPD52, TPD52L2, TPGS1, TPGS2, TPH2, TPI1, TPI1P2, TPK1, TPM1, TPM3, TPM3P9, TPM4, TPMT, TPP1, TPP2, TPPP, TPR, TPRA1, TPRG1, TPRG1L,
TPRKB, TPRN, TPRXL, TPST1, TPST2, TPT1, TPX2, TRA2A, TRA2B, TRABD, TRABD-AS1, TRABD2B, TRADD, TRAF1, TRAF2, TRAF3, TRAF3IP2, TRAF3IP2-AS1, TRAF3IP3, TRAF4, TRAF6, TRAF7, TRAFD1, TRAIP, TRAK1,
TRAM1, TRAM1L1, TRAM2, TRAM2-AS1, TRAP1, TRAPPC1, TRAPPC10, TRAPPC11, TRAPPC12, TRAPPC13, TRAPPC14, TRAPPC2, TRAPPC2B, TRAPPC2L, TRAPPC3, TRAPPC4, TRAPPC5, TRAPPC6A, TRAPPC6B, TRAPPC8, TRAPPC9, TRAV16, TRAV41, TRCR1, TRDMT1,
TREX1, TREX2, TRGV1, TRGV7, TRIAP1, TRIB1, TRIB2, TRIM11, TRIM2, TRIM23, TRIM24, TRIM25, TRIM26, TRIM27, TRIM28, TRIM29, TRIM32, TRIM33, TRIM35, TRIM36, TRIM37, TRIM39, TRIM4, TRIM41, TRIM44,
TRIM45, TRIM46, TRIM47, TRIM5, TRIM52, TRIM56, TRIM59, TRIM59-IFT80, TRIM62, TRIM65, TRIM68, TRIM69, TRIM8, TRIM9, TRIO, TRIOBP, TRIP10, TRIP11, TRIP12, TRIP13, TRIP4, TRIP6, TRIQK, TRIR, TRIT1,
TRMO, TRMT1, TRMT10A, TRMT10C, TRMT11, TRMT112, TRMT13, TRMT1L, TRMT2A, TRMT5, TRMT61A, TRMT61B, TRMU, TRNAU1AP, TRNP1, TROAP, TROAP-AS1, TRPC1, TRPC4AP, TRPC7, TRPM4, TRPM7, TRPT1, TRPV3, TRPV4,
TRRAP, TRUB1, TRUB2, TSACC, TSC1, TSC2, TSC22D1, TSC22D1-AS1, TSC22D2, TSC22D4, TSEN15, TSEN2, TSEN34, TSEN54, TSFM, TSG101, TSGA10, TSKU, TSKU-AS1, TSLIG1, TSLIG2, TSLIG3B, TSLIG3C, TSN, TSNARE1,
TSNAXIP1, TSPAN1, TSPAN10, TSPAN13, TSPAN14, TSPAN15, TSPAN17, TSPAN3, TSPAN31, TSPAN33, TSPAN4, TSPAN5, TSPAN7, TSPEAR-AS1, TSPYL1, TSPYL2, TSPYL4, TSR2, TSR3, TSSC4, TSSK3, TSSK6, TST, TSTD2, TTBK1,
TTBK2, TTC13, TTC14, TTC14-DT, TTC16, TTC17, TTC19, TTC21B, TTC23, TTC23L, TTC23L-AS1, TTC27, TTC28-AS1, TTC3, TTC31, TTC32, TTC33, TTC36-AS1, TTC38, TTC39A, TTC39A-AS1, TTC39B, TTC4, TTC41P, TTC5,
TTC6, TTC7A, TTC8, TTC9, TTC9-DT, TTC9C, TTF1, TTF2, TTI1, TTI2, TTK, TTL, TTLL1, TTLL10, TTLL10-AS1, TTLL11, TTLL12, TTLL13, TTLL3, TTLL4, TTLL5, TTLL6, TTLL9, TTPAL, TTYH2,
TUBA1B, TUBA1C, TUBA3FP, TUBA8, TUBB, TUBB2A, TUBB3, TUBB4B, TUBB8P1, TUBD1, TUBE1, TUBG1, TUBG2, TUBGCP2, TUBGCP4, TUBGCP5, TUBGCP6, TUFM, TUFT1, TULP3, TUSC1, TUSC2, TUT1, TUT7, TVP23B,
TWF1, TWF2, TWF2-DT, TWNK, TWSG1, TWSG1-DT, TXLNA, TXLNG, TXN, TXNDC11, TXNDC16, TXNDC17, TXNDC5, TXNDC9, TXNIP, TXNL1, TXNL4A, TXNL4B, TXNRD1, TXNRD2, TXNRD3, TYK2, TYMS, TYSND1, TYW1,
TYW1B, TYW2, TYW3, TYW5, TZMP1, U2AF1L4, U2AF2, U2SURP, U2SURP-AS1, U7, UACA, UAP1L1, UBA1, UBA2, UBA52, UBA6, UBA6-DT, UBAC1, UBAC2, UBAC2-AS1, UBALD1, UBALD2, UBAP2L, UBASH3B, UBB,
UBC, UBE2A, UBE2B, UBE2C, UBE2D1, UBE2D2, UBE2D3, UBE2D4, UBE2E2, UBE2E2-DT, UBE2E3, UBE2F, UBE2F-SCLY, UBE2G1, UBE2G2, UBE2H, UBE2I, UBE2J2, UBE2K, UBE2L3, UBE2L5, UBE2M, UBE2N, UBE2O, UBE2Q1,
UBE2Q2, UBE2R2, UBE2S, UBE2T, UBE2V1, UBE2V1P4, UBE2V2, UBE2Z, UBE3A, UBE3B, UBE3C, UBE3D, UBE4A, UBE4B, UBFD1, UBIAD1, UBL3, UBL7, UBL7-DT, UBN1, UBN2, UBOX5, UBP1, UBQLN1, UBQLN1-AS1,
UBQLN2, UBQLN4, UBR1, UBR2, UBR3, UBR4, UBR5, UBR7, UBTD1, UBTF, UBXN1, UBXN11, UBXN2A, UBXN2B, UBXN4, UBXN6, UBXN7, UCHL3, UCHL5, UCK1, UCKL1, UCP2, UEVLD, UFD1, UFD1-AS1,
UFL1, UFSP1, UFSP2, UGCG, UGDH, UGDH-AS1, UGGT1, UGGT2, UGP2, UGT1A6, UHRF1, UHRF2, UIMC1, ULBP1, ULBP2, ULBP3, ULK1, ULK2, ULK3, ULK4, UMAD1, UMPS, UNC119, UNC119B, UNC13B,
UNC13D, UNC45A, UNC50, UNC5A, UNC5B, UNC5CL, UNC79, UNC80, UNC93B1, UNG, UNK, UNKL, UNKL-AS1, UPF1, UPF2, UPF3A, UPF3B, UPK3B, UPP1, UPP2, UPRT, UQCC1, UQCC2, UQCC3, UQCC4,
UQCC5, UQCC6, UQCR10, UQCR11, UQCRB, UQCRC1, UQCRC2, UQCRFS1-DT, UQCRH, UQCRQ, URAHP, URB1, URB2, URGCP, URI1, URM1, UROD, UROS, USB1, USE1, USF1, USF2, USF3, USH1G, USHBP1,
USO1, USP1, USP10, USP11, USP12, USP13, USP14, USP15, USP19, USP2, USP2-AS1, USP20, USP21, USP22, USP24, USP25, USP27X, USP27X-DT, USP28, USP3, USP3-AS1, USP30, USP31, USP32, USP33,
USP35, USP36, USP37, USP38, USP38-DT, USP39, USP4, USP42, USP44, USP45, USP48, USP49, USP5, USP53, USP54, USP6NL, USP6NL-AS1, USP7, USP8, USP9X, USPL1, UST, UTP11, UTP15, UTP18,
UTP20, UTP23, UTP25, UTP3, UTP4, UTRN, UVRAG, UVSSA, UXS1, UXT, VAC14, VAMP1, VAMP4, VAMP8, VANGL1, VAPA, VAPB, VARS1, VARS2, VASN, VASP, VAT1, VAV2, VAV3, VAX2,
VBP1, VCF1, VCF2, VCL, VCP, VCPIP1, VCPKMT, VDAC1, VDAC2, VDAC3, VEGFA, VEPH1, VEZT, VGF, VGLL4, VHL, VIM, VIM-AS1, VIPAS39, VIPR1, VIRMA, VIRMA-DT, VKORC1, VKORC1L1, VLDLR-AS1,
VMA12, VMA21, VMA22, VMAC, VMP1, VOPP1, VPS11, VPS13A, VPS13B, VPS13B-DT, VPS13C, VPS16, VPS18, VPS25, VPS26A, VPS26B, VPS26BP1, VPS26C, VPS28, VPS29, VPS35, VPS35L, VPS36, VPS37A, VPS37B,
VPS37C, VPS37D, VPS39, VPS41, VPS45, VPS4A, VPS4B, VPS50, VPS51, VPS52, VPS72, VPS8, VPS9D1, VPS9D1-AS1, VRK1, VRK2, VRK3, VRTN, VSIG10, VSTM2A, VSTM2L, VTA1, VTCN1, VTI1B, VTRNA1-1,
VTRNA1-2, VWA3B, VWA5A, VWA5B2, WAC, WAPL, WAPL-DT, WARS1, WARS2, WARS2-AS1, WAS, WASF1, WASF2, WASF3, WASHC2A, WASHC2C, WASHC2FP, WASHC3, WASHC4, WASHC5, WASL, WASL-DT, WBP1, WBP11, WBP2,
WDCP, WDFY1, WDFY2, WDHD1, WDPCP, WDR1, WDR11, WDR11-DT, WDR12, WDR13, WDR18, WDR19, WDR20, WDR24, WDR25, WDR26, WDR27, WDR3, WDR33, WDR35, WDR35-DT, WDR37, WDR38, WDR4, WDR41,
WDR43, WDR44, WDR45, WDR45B, WDR48, WDR5, WDR53, WDR54, WDR55, WDR59, WDR5B, WDR5B-DT, WDR6, WDR62, WDR7, WDR70, WDR73, WDR74, WDR75, WDR77, WDR81, WDR83, WDR83OS, WDR87, WDR89,
WDR90, WDR91, WDR93, WDR97, WDSUB1, WDTC1, WEE1, WEE2-AS1, WFDC10A, WFDC12, WFDC21P, WFDC3, WFS1, WHAMM, WHR1, WHRN, WIPF1, WIPF2, WIPI1, WIPI2, WIZ, WNK1, WNT10A, WNT2B, WNT3A,
WNT5B, WNT7B, WNT9A, WRAP53, WRAP73, WRN, WRNIP1, WSB1, WSB2, WTAP, WWC1, WWC2, WWC2-AS2, WWC3, WWOX, WWP1, WWP2, WWTR1, WWTR1-AS1, XAB2, XBP1, XKR4, XKR6, XKR9, XKRX,
XNDC1N, XPA, XPC, XPNPEP1, XPNPEP3, XPO1, XPO5, XPO6, XPO7, XPOT, XPOTP1, XPR1, XRCC1, XRCC2, XRCC3, XRCC4, XRCC5, XRCC6, XRRA1, XXYLT1, XYLB, XYLT2, YAF2, YAP1, YARS1,
YARS2, YBEY, YBX1, YBX3, YDJC, YEATS2, YEATS4, YIF1A, YIF1B, YIPF1, YIPF2, YIPF3, YIPF4, YIPF5, YJU2, YJU2B, YLPM1, YME1L1, YOD1, YPEL1, YPEL2, YPEL3, YPEL3-DT, YPEL5, YRDC,
YTHDC1, YTHDC2, YTHDF1, YTHDF2, YTHDF3, YWHAB, YWHAE, YWHAG, YWHAH, YWHAQ, YWHAZ, YY1, YY1AP1, Y_RNA, Z69720.1, Z82214.1, Z82244.2, Z93241.1, Z93930.2, Z93930.3, Z94721.1, Z97653.1, Z98752.4, Z99572.1, Z99774.1,
Z99943.1, ZBBX, ZBED11, ZBED4, ZBED5, ZBED5-AS1, ZBED6, ZBED8, ZBED8L, ZBTB1, ZBTB10, ZBTB11, ZBTB11-AS1, ZBTB12, ZBTB14, ZBTB17, ZBTB18, ZBTB20, ZBTB21, ZBTB24, ZBTB25, ZBTB26, ZBTB3, ZBTB34, ZBTB35,
ZBTB37, ZBTB38, ZBTB39, ZBTB4, ZBTB40, ZBTB41, ZBTB42, ZBTB43, ZBTB44-DT, ZBTB45, ZBTB48, ZBTB49, ZBTB5, ZBTB7A, ZBTB7B, ZBTB8B, ZBTB9, ZC2HC1A, ZC2HC1C, ZC3H10, ZC3H11A, ZC3H12A, ZC3H12C, ZC3H12D, ZC3H13,
ZC3H14, ZC3H15, ZC3H18, ZC3H3, ZC3H4, ZC3H6, ZC3H7A, ZC3H7B, ZC3H8, ZCCHC10, ZCCHC14, ZCCHC17, ZCCHC18, ZCCHC2, ZCCHC24, ZCCHC4, ZCCHC8, ZCCHC9, ZCWPW1, ZCWPW2, ZDHHC1, ZDHHC11, ZDHHC12, ZDHHC13, ZDHHC14,
ZDHHC16, ZDHHC17, ZDHHC20, ZDHHC24, ZDHHC3, ZDHHC5, ZDHHC7, ZDHHC8BP, ZDHHC9, ZER1, ZFAND1, ZFAND2A, ZFAND2A-DT, ZFAND2B, ZFAND3, ZFAND3-DT, ZFAND4, ZFAND5, ZFAND6, ZFAS1, ZFAT, ZFC3H1, ZFHX2, ZFHX3-AS1, ZFP1,
ZFP14, ZFP2, ZFP3-DT, ZFP30, ZFP36, ZFP36L1, ZFP36L2, ZFP41, ZFP62, ZFP69B, ZFP90, ZFP91, ZFPL1, ZFPM1, ZFR, ZFTA, ZFTRAF1, ZFX, ZFX-AS1, ZFYVE1, ZFYVE16, ZFYVE21, ZFYVE26, ZFYVE27, ZFYVE28,
ZG16B, ZGPAT, ZGRF1, ZHX1, ZHX1-C8orf76, ZHX2, ZHX3, ZIC4, ZKSCAN1, ZKSCAN2, ZKSCAN3, ZKSCAN4, ZKSCAN5, ZMAT2, ZMAT3, ZMAT5, ZMIZ1, ZMIZ2, ZMPSTE24, ZMYM1, ZMYM2, ZMYM3, ZMYM4, ZMYM5, ZMYM6,
ZMYND10, ZMYND12, ZMYND19, ZMYND8, ZNF10, ZNF100, ZNF101, ZNF106, ZNF107, ZNF112, ZNF114, ZNF12, ZNF134, ZNF136, ZNF138, ZNF14, ZNF140, ZNF141, ZNF143, ZNF143-AS1, ZNF146, ZNF148, ZNF155, ZNF16, ZNF160,
ZNF165, ZNF169, ZNF17, ZNF174, ZNF18, ZNF180, ZNF181, ZNF182, ZNF184, ZNF185, ZNF189, ZNF19, ZNF195, ZNF2, ZNF20, ZNF200, ZNF205, ZNF211, ZNF212, ZNF213, ZNF213-AS1, ZNF217, ZNF219, ZNF221, ZNF224,
ZNF225, ZNF225-AS1, ZNF226, ZNF227, ZNF230, ZNF230-DT, ZNF232, ZNF232-AS1, ZNF233, ZNF235, ZNF239, ZNF24, ZNF248, ZNF25, ZNF25-DT, ZNF250, ZNF251, ZNF253, ZNF254, ZNF256, ZNF26, ZNF260, ZNF263, ZNF267, ZNF268,
ZNF271P, ZNF273, ZNF274, ZNF276, ZNF277-AS1, ZNF28, ZNF280C, ZNF280D, ZNF281, ZNF282, ZNF284, ZNF285, ZNF286A, ZNF286B, ZNF287, ZNF292, ZNF296, ZNF3, ZNF30, ZNF302, ZNF304, ZNF311, ZNF316, ZNF317, ZNF318,
ZNF319, ZNF32, ZNF322, ZNF324, ZNF324B, ZNF326, ZNF329, ZNF331, ZNF333, ZNF335, ZNF337, ZNF337-AS1, ZNF33A, ZNF33B, ZNF34, ZNF341-AS1, ZNF343, ZNF345, ZNF346, ZNF350, ZNF354A, ZNF354B, ZNF362, ZNF365, ZNF367,
ZNF37BP, ZNF383, ZNF384, ZNF385A, ZNF391, ZNF394, ZNF395, ZNF396, ZNF397, ZNF398, ZNF407, ZNF407-AS1, ZNF408, ZNF41, ZNF410, ZNF414, ZNF416, ZNF417, ZNF418, ZNF419, ZNF420, ZNF425, ZNF428, ZNF429, ZNF43,
ZNF430, ZNF431, ZNF432, ZNF436, ZNF436-AS1, ZNF438, ZNF44, ZNF440, ZNF442, ZNF443, ZNF444, ZNF446, ZNF449, ZNF45, ZNF451, ZNF460, ZNF460-AS1, ZNF461, ZNF468, ZNF473, ZNF48, ZNF480, ZNF484, ZNF487, ZNF488,
ZNF491, ZNF492, ZNF493, ZNF497, ZNF500, ZNF506, ZNF507, ZNF510, ZNF511, ZNF511-PRAP1, ZNF512, ZNF512B, ZNF514, ZNF517, ZNF519, ZNF524, ZNF525, ZNF526, ZNF527, ZNF529, ZNF529-AS1, ZNF530, ZNF540, ZNF543, ZNF546,
ZNF547, ZNF548, ZNF549, ZNF550, ZNF551, ZNF552, ZNF554, ZNF555, ZNF557, ZNF558, ZNF559, ZNF559-ZNF177, ZNF561, ZNF561-AS1, ZNF562, ZNF563, ZNF564, ZNF565, ZNF566, ZNF566-AS1, ZNF567, ZNF568, ZNF569, ZNF56P, ZNF57,
ZNF570, ZNF571, ZNF572, ZNF574, ZNF575, ZNF576, ZNF580, ZNF581, ZNF584, ZNF585A, ZNF586, ZNF587, ZNF587B, ZNF589, ZNF592, ZNF593, ZNF594, ZNF594-DT, ZNF597, ZNF598, ZNF599, ZNF600, ZNF605, ZNF606, ZNF606-AS1,
ZNF607, ZNF609, ZNF610, ZNF611, ZNF613, ZNF614, ZNF615, ZNF619, ZNF621, ZNF622, ZNF624, ZNF627, ZNF628, ZNF629, ZNF630, ZNF638, ZNF639, ZNF644, ZNF646, ZNF652, ZNF652-AS1, ZNF654, ZNF66, ZNF664, ZNF668,
ZNF669, ZNF672, ZNF674, ZNF674-AS1, ZNF678, ZNF680, ZNF681, ZNF682, ZNF687, ZNF687-AS1, ZNF688, ZNF689, ZNF691, ZNF691-DT, ZNF692, ZNF692-DT, ZNF695, ZNF696, ZNF697, ZNF699, ZNF7, ZNF70, ZNF701, ZNF703, ZNF706,
ZNF708, ZNF709, ZNF713, ZNF714, ZNF718, ZNF721, ZNF724, ZNF726, ZNF732, ZNF736, ZNF737, ZNF738, ZNF74, ZNF740, ZNF746, ZNF747, ZNF747-DT, ZNF750, ZNF75A, ZNF75D, ZNF76, ZNF761, ZNF764, ZNF765, ZNF766,
ZNF767P, ZNF768, ZNF77, ZNF770, ZNF771, ZNF772, ZNF773, ZNF774, ZNF775, ZNF776, ZNF778, ZNF778-DT, ZNF782, ZNF783, ZNF784, ZNF785, ZNF786, ZNF787, ZNF789, ZNF79, ZNF790, ZNF790-AS1, ZNF799, ZNF8, ZNF8-DT,
ZNF8-ERVK3-1, ZNF800, ZNF805, ZNF808, ZNF813, ZNF814, ZNF816, ZNF816-ZNF321P, ZNF821, ZNF823, ZNF829, ZNF83, ZNF833P, ZNF836, ZNF837, ZNF839, ZNF84, ZNF84-DT, ZNF841, ZNF843, ZNF845, ZNF85, ZNF850, ZNF850-DT, ZNF853,
ZNF860, ZNF862, ZNF865, ZNF875, ZNF876P, ZNF879, ZNF888, ZNF891, ZNF892, ZNF91, ZNF92, ZNFX1, ZNG1E, ZNHIT1, ZNHIT2, ZNHIT3, ZNRD2, ZNRF1, ZNRF2, ZP3, ZPR1, ZRANB3, ZRSR2, ZSCAN10, ZSCAN16-AS1,
ZSCAN2, ZSCAN20, ZSCAN21, ZSCAN22, ZSCAN25, ZSCAN26, ZSCAN29, ZSCAN30, ZSCAN31, ZSCAN32, ZSCAN5A, ZSCAN5A-AS1, ZSWIM1, ZSWIM3, ZSWIM4, ZSWIM5, ZSWIM6, ZSWIM7, ZSWIM8, ZSWIM9, ZUP1, ZWILCH, ZWINT, ZYG11A, ZYG11B,
ZYX, ZZEF1, ZZZ3
